Organism: Mus musculus
Source: TFLink, small- and large-scale evidence (part 1 of 2)

Targets (5323):
1110004F10Rik, 1700020N01Rik, 1700064H15Rik, 1810062G17Rik, 2010109A12Rik, 2310057M21Rik, 2310061I04Rik, 2610008E11Rik, 2810021J22Rik, 2810408A11Rik, 3110070M22Rik, 4921504E06Rik, 4921528I07Rik, 4930408O17Rik, 4930507D05Rik, 4930519P11Rik, 4930524J08Rik, 4930558K02Rik, 5930422O12Rik, 6330409D20Rik, 6430548M08Rik, 6820408C15Rik, 8030441M13Rik, 9030612E09Rik, 9130213A22Rik,
9130230L23Rik, 9530068E07Rik, A330017A19Rik, A730049H05Rik, A730061H03Rik, A830031A19Rik, A930002H24Rik, A930033H14Rik, AA474408, Aaas, Aak1, Aamdc, Aamp, Aarsd1, Aasdh, Aasdhppt, Aatf, Abca17, Abca2, Abca3, Abca4, Abca8a, Abca8b, Abcb1b, Abcb6,
Abcc1, Abcc10, Abcc5, Abcd1, Abce1, Abcf1, Abcf2, Abcf3, Abcg2, Abhd10, Abhd11, Abhd16a, Abhd17b, Abhd4, Abitram, Ablim1, Abr, Abraxas1, Abt1, Acacb, Acad10, Acad11, Acad12, Acad8, Acadm,
Acadsb, Acap3, Acat1, Acat2, Acbd3, Acbd5, Acbd6, Acbd7, Acin1, Acly, Aco1, Acot10, Acot13, Acot2, Acox1, Acsl1, Acsl3, Acsl6, Acss2, Actb, Actl6a, Actn4, Actr3, Actr5, Acvr1,
Acy1, Acyp1, Adam11, Adam12, Adam15, Adam17, Adam19, Adam22, Adam9, Adamts10, Adamts19, Adamts6, Adamts8, Adamtsl2, Adamtsl4, Adar, Adarb1, Adat1, Adat3, Adck2, Adck5, Adcy3, Adcyap1, Add3, Adgra2,
Adgrb1, Adgrb3, Adgrl1, Adgrl3, Adh5, Adi1, Adipor1, Adk, Adnp, Adnp2, Ado, Adora1, Adpgk, Adprs, Adrm1, Adsl, Adss1, Adss2, Aebp2, Afap1, Afdn, Aff1, Aff4, Afg1l, Afg2a,
Afg3l1, Aftph, Agap1, Agap3, Agbl4, Agbl5, Agfg2, Ago2, Agpat1, Agpat2, Agpat5, Agtpbp1, Agtr1b, Ahctf1, Ahcyl1, Ahcyl2, Ahdc1, Ahi1, Ahsa1, Ahsa2, AI987944, Aicda, Aida, Aim2, Aimp2,
Aip, Airim, Ajuba, Ak1, Ak4, Ak6, Akap10, Akap11, Akap13, Akap6, Akap8l, Akap9, Akirin2, Akr1a1, Akr7a5, Akt1s1, Akt2, Alcam, Aldh1a3, Aldh4a1, Aldh9a1, Aldoa, Alg1, Alg11, Alg12,
Alg13, Alg14, Alg2, Alg3, Alg5, Alg8, Alkbh1, Alkbh3, Alkbh5, Alkbh7, Alkbh8, Aloxe3, Als2, Alyref, Amacr, Amd1, Amdhd2, Amer3, Amigo1, Ammecr1l, Amn1, Amotl2, Ampd2, Amph, Amy1,
Amz1, Anapc10, Anapc11, Anapc13, Anapc15, Anapc16, Anapc2, Anapc4, Anapc5, Angel1, Angel2, Ank2, Ank3, Ankef1, Ankhd1, Ankra2, Ankrd12, Ankrd16, Ankrd17, Ankrd24, Ankrd37, Ankrd39, Ankrd40, Ankrd42, Ankrd44,
Ankrd6, Ankrd9, Anks1, Anks1b, Anks3, Ano10, Ano8, Anp32a, Anp32e, Antxr2, Anxa5, Ap1ar, Ap1g1, Ap1m1, Ap2a2, Ap2b1, Ap2m1, Ap2s1, Ap3b2, Ap3m1, Ap3s2, Ap4b1, Ap4m1, Ap5m1, Ap5s1,
Apaf1, Apba2, Apbb1, Apbb2, Apbb3, Apeh, Apex1, Aph1a, Aplf, Aplp1, Aplp2, Apoo, Aprt, Aqr, Araf, Arap2, Areg, Arf1, Arf2, Arf3, Arf4, Arf6, Arfgap2, Arfgap3, Arfip2,
Arfrp1, Arglu1, Arhgap1, Arhgap11a, Arhgap18, Arhgap21, Arhgap26, Arhgap29, Arhgap32, Arhgap33, Arhgap35, Arhgap4, Arhgdia, Arhgef1, Arhgef10, Arhgef19, Arhgef2, Arhgef26, Arhgef28, Arhgef7, Arid1a, Arid1b, Arid3a, Arid3b, Arid4a,
Arid4b, Arid5a, Arid5b, Arih1, Arih2, Ark2c, Ark2n, Arl13b, Arl14ep, Arl16, Arl2bp, Arl3, Arl4a, Arl4d, Arl5b, Arl6, Arl6ip5, Arl6ip6, Arl8a, Armc1, Armc2, Armc6, Armc9, Armcx1, Armh3,
Armh4, Arnt, Arpc1a, Arpc2, Arpc3, Arpc5, Arpc5l, Arpp19, Arpp21, Arrb1, Arrdc3, Arrdc4, Arsa, Arsg, Arv1, Asah1, Asap1, Asb7, Ascc1, Ascl4, Asf1a, Ash1l, Ash2l, Asic2, Asns,
Asnsd1, Asph, Asphd2, Asxl1, Asxl2, Asxl3, Atad1, Atad2, Atad3a, Atcay, Ate1, Atf1, Atf2, Atf3, Atf5, Atf6, Atf6b, Atf7, Atf7ip, Atg101, Atg16l2, Atg2b, Atg3, Atg4b, Atg9b,
Atl2, Atl3, Atm, Atn1, Atosa, Atosb, Atp10a, Atp10d, Atp11a, Atp13a3, Atp1a1, Atp1b2, Atp2a2, Atp2b1, Atp2b4, Atp5f1a, Atp5f1d, Atp5if1, Atp5mc1, Atp5mc2, Atp5mc3, Atp5me, Atp5mk, Atp5pb, Atp5pf,
Atp5po, Atp6ap2, Atp6v0b, Atp6v0e, Atp6v1a, Atp6v1b2, Atp6v1c1, Atp6v1d, Atp6v1e1, Atp6v1h, Atp7b, Atp8b1, Atp8b2, Atp9b, Atpaf1, Atpaf2, Atr, Atraid, Atrip, Atrn, Atxn2, Atxn2l, Atxn3, Atxn7l2, AU040320,
Auh, Aup1, Aurka, Aurkaip1, Auts2, Avl9, AW551984, Axdnd1, Axin2, Azin1, B230217C12Rik, B3galnt1, B3galnt2, B3galt2, B3gat3, B4galnt4, B4galt1, B4galt3, B4galt5, B4gat1, Bacc1, Bach2, Bad, Bag1, Bag2,
Bag4, Bag6, Bahcc1, Bahd1, Banf1, Banp, Bap1, Batf2, Baz1b, Baz2a, Baz2b, Bbof1, Bbs10, Bbs5, Bbs7, BC049762, BC051142, Bcap31, Bcar3, Bcas2, Bcat2, Bcdin3d, Bcl11a, Bcl11b, Bcl2,
Bcl2l13, Bcl2l14, Bcl7b, Bclaf1, Bcr, Bcs1l, Bdnf, Bend3, Bend5, Bfsp2, Bicd2, Bin1, Birc2, Birc5, Blcap, Blm, Bloc1s3, Bloc1s4, Bloc1s5, Bloc1s6, Bltp1, Blvra, Blzf1, Bmerb1, Bmp2k,
Bmpr1a, Bms1, Bnip1, Bnip3l, Bod1, Bop1, Bptf, Braf, Brap, Brat1, Brca1, Brca2, Brd1, Brd2, Brd4, Brd7, Brd8, Brinp1, Brinp2, Brinp3, Brip1, Brix1, Brox, Brpf1, Brpf3,
Brsk1, Brwd1, Bscl2, Bsdc1, Bsg, Btaf1, Btbd10, Btbd2, Btbd7, Btbd8, Btf3l4, Btg1, Bub1, Bub1b, Bud31, Bysl, Bzw1, Bzw2, C1d, C1qbp, C1ql3, C1qtnf4, C2, C2cd2l, C2cd3,
C2cd5, C8g, Ca7, Cables1, Cabp1, Cacfd1, Cacna1a, Cacna1b, Cacna1h, Cacnb4, Cacng3, Cad, Cadm1, Cadm4, Cage1, Calcoco1, Calm1, Calm2, Calm3, Caln1, Caly, Camk1d, Camk2b, Camk2d, Camkk2,
Caml, Camsap1, Camsap3, Camta1, Cand1, Canx, Cap1, Capn10, Capn15, Capn2, Capn7, Capns1, Caprin1, Caprin2, Capza1, Capzb, Card14, Carf, Carhsp1, Carm1, Carmil1, Carmil3, Carnmt1, Cars1, Casc3,
Cask, Casp2, Casp8ap2, Castor2, Casz1, Catsperd, Catspere2, Cav1, Cbarp, Cbfa2t2, Cbfa2t3, Cbl, Cbll1, Cbln2, Cbr1, Cbx1, Cbx2, Cbx4, Cbx5, Cbx6, Cbx8, Cc2d2a, Ccdc106, Ccdc107, Ccdc117,
Ccdc12, Ccdc127, Ccdc134, Ccdc137, Ccdc138, Ccdc148, Ccdc157, Ccdc163, Ccdc171, Ccdc18, Ccdc186, Ccdc28a, Ccdc28b, Ccdc30, Ccdc34, Ccdc43, Ccdc47, Ccdc51, Ccdc59, Ccdc61, Ccdc62, Ccdc66, Ccdc73, Ccdc77, Ccdc8,
Ccdc85a, Ccdc85b, Ccdc85c, Ccdc86, Ccdc87, Ccdc88c, Ccdc9, Ccdc90b, Ccdc92, Ccdc93, Ccl1, Ccl25, Ccn1, Ccn3, Ccnc, Ccne2, Ccnf, Ccng2, Ccnh, Ccni, Ccnj, Ccnl1, Ccnl2, Ccno, Ccnq,
Ccny, Ccnyl1, Ccpg1, Ccs, Ccsap, Cct3, Cct5, Cct6b, Cct8, Cd164, Cd164l2, Cd1d1, Cd24a, Cd2ap, Cd320, Cd47, Cd55, Cd83, Cdan1, Cdc14a, Cdc14b, Cdc25a, Cdc25c, Cdc26, Cdc27,
Cdc37l1, Cdc42, Cdc42bpb, Cdc42se1, Cdc42se2, Cdc50a, Cdc5l, Cdc6, Cdc7, Cdc73, Cdca3, Cdca4, Cdca5, Cdca7, Cdca8, Cdh10, Cdh18, Cdh2, Cdh22, Cdh23, Cdh6, Cdh8, Cdin1, Cdip1, Cdipt,
Cdiptos, Cdk10, Cdk11b, Cdk13, Cdk14, Cdk16, Cdk19, Cdk2ap1, Cdk2ap2, Cdk5, Cdk5r1, Cdk6, Cdk7, Cdk8, Cdk9, Cdkl3, Cdkl5, Cdon, Cdpf1, Cds1, Cdt1, Cdv3, Cdyl2, Cebpa, Cebpg,
Cebpzos, Celf2, Celf6, Celsr1, Cenatac, Cenpa, Cenpb, Cenpe, Cenpo, Cenpt, Cenpu, Cenpw, Cep104, Cep164, Cep19, Cep20, Cep290, Cep295, Cep41, Cep44, Cep57, Cep57l1, Cep63, Cep70, Cep78,
Cep95, Cept1, Cers1, Cers5, Cert1, Cetn3, Cetn4, Cfap119, Cfap20, Cfap210, Cfap251, Cfap298, Cfap45, Cfap52, Cfap53, Cfap61, Cfap97, Cfdp1, Cfl2, Cgref1, Chac1, Chaf1b, Champ1, Chchd1, Chchd3,
Chchd5, Chd1, Chd2, Chd5, Chek2, Cherp, Chfr, Chga, Chka, Chkb, Chmp1a, Chmp5, Chmp7, Chn2, Chordc1, Chp1, Chst11, Chst2, Chsy1, Chsy3, Chtop, Churc1, Ciao2a, Ciao2b, Ciapin1,
Ciart, Cib1, Cic, Cilk1, Cimap2, Cip2a, Cipc, Cirbp, Cirsr, Ckap2l, Ckb, Cks1b, Cks2, Clasrp, Clba1, Clcn2, Cldn12, Clec16a, Clgn, Clip1, Clip3, Clk3, Clk4, Clnk, Clock,
Clp1, Clpb, Clptm1, Clptm1l, Clpx, Clstn1, Clstn3, Clta, Cltc, Clu, Cluh, Clvs1, Clybl, Cmip, Cmpk1, Cnep1r1, Cnga3, Cnih4, Cnksr2, Cnnm1, Cnot1, Cnot12, Cnot2, Cnot3, Cnot4,
Cnot6, Cnot6l, Cnot7, Cnot9, Cnppd1, Cnpy4, Cnrip1, Cnst, Cntd1, Cntnap2, Cntnap4, Cntnap5c, Cntrl, Coa3, Coa4, Coa5, Coa7, Cog2, Cog3, Cog4, Cog5, Cog7, Cog8, Col20a1, Col27a1,
Colec10, Colgalt1, Commd1, Commd2, Commd4, Commd6, Comt, Cop1, Copb2, Cope, Copg2, Cops3, Cops4, Cops5, Cops7a, Cops7b, Cops9, Coq10b, Coq5, Coq6, Coq7, Coq8b, Coq9, Coro1a, Coro1b,
Coro1c, Coro2a, Coro7, Cotl1, Cox10, Cox15, Cox16, Cox19, Cox20, Cox5a, Cox6b1, Cox6c, Cox7a2, Cox7c, Cpeb1, Cpeb2, Cpeb3, Cpeb4, Cplane1, Cpm, Cpne2, Cpne3, Cpsf2, Cpsf6, Cptp,
Cr1l, Cracdl, Crat, Crbn, Creb3, Creb3l2, Creb5, Crebrf, Crebzf, Creg1, Creld1, Creld2, Crem, Crip2, Crisp4, Crkl, Crlf2, Crlf3, Crmp1, Crocc, Crtc2, Cry1, Cry2, Cryba2, Cryz,
Cryzl1, Cs, Csde1, Csnk1a1, Csnk1g1, Csnk1g2, Csnk1g3, Csnk2a1, Cspg5, Cspp1, Csrnp3, Csrp2, Cstf2, Cstf2t, Cstf3, Ctcf, Ctdp1, Ctdspl, Ctdspl2, Cth, Ctnna2, Ctnnb1, Ctps1, Ctsa, Cttnbp2,
Ctu1, Ctu2, Ctxn2, Cul4a, Cul5, Cul7, Cul9, Cuta, Cutc, Cux1, Cux2, Cwc25, Cx3cl1, Cxadr, Cxcr4, Cxxc4, Cyb561, Cyb561a3, Cyb5b, Cyb5d1, Cyb5r1, Cyb5r4, Cyfip1, Cyfip2, Cyp1a1,
Cyp1b1, Cyp20a1, Cyp26a1, Cyp4x1, Cyp51, Cyrib, Cystm1, Cyth3, Czib, D130043K22Rik, D17H6S53E, D2hgdh, D3Ertd751e, D5Ertd579e, D630036H23Rik, Dab2ip, Dad1, Dag1, Daglb, Dand5, Dap, Dap3, Dapk1, Dazap1, Dazap2,
Dbf4, Dbil5, Dbn1, Dbndd1, Dbndd2, Dbp, Dbt, Dcaf1, Dcaf10, Dcaf11, Dcaf13, Dcaf17, Dcaf4, Dcaf6, Dcakd, Dclk1, Dclre1b, Dcp1b, Dcph1, Dcps, Dctd, Dctn1, Dctn2, Dctn4, Dctn5,
Dctn6, Dcun1d1, Dcun1d2, Dcun1d3, Dcun1d4, Dcun1d5, Dcx, Ddah1, Ddah2, Ddb1, Ddhd1, Ddhd2, Ddias, Ddit3, Ddit4l, Ddn, Ddrgk1, Ddx10, Ddx17, Ddx18, Ddx20, Ddx24, Ddx27, Ddx31, Ddx39b,
Ddx3y, Ddx41, Ddx42, Ddx49, Ddx50, Ddx51, Ddx52, Ddx54, Ddx55, Deaf1, Dedd, Dedd2, Degs1, Dek, Dennd10, Dennd1a, Dennd1b, Dennd4a, Dennd4b, Dennd5a, Dennd5b, Dennd6b, Depdc1a, Depdc5, Derl1,
Derl2, Desi2, Det1, Dexi, Dffb, Dgat1, Dgat2, Dgkd, Dgki, Dhcr7, Dhfr, Dhodh, Dhps, Dhrs1, Dhx15, Dhx16, Dhx29, Dhx30, Dhx33, Dhx34, Dhx35, Dhx36, Dhx38, Dhx40, Dhx8,
Dhx9, Diaph1, Dicer1, Dido1, Dimt1, Dip2b, Dipk1a, Dipk1b, Dipk2a, Disp2, Dixdc1, Dkc1, Dlat, Dld, Dlec1, Dlg5, Dlgap2, Dlgap4, Dlk2, Dll3, Dlx1, Dmrta2, Dmtf1, Dmxl2, Dnaaf1,
Dnaaf11, Dnaaf19, Dnaaf4, Dnah7a, Dnai4, Dnaja1, Dnajb1, Dnajb2, Dnajb4, Dnajb5, Dnajb6, Dnajc10, Dnajc17, Dnajc18, Dnajc2, Dnajc24, Dnajc5, Dnajc6, Dnhd1, Dnlz, Dnm1, Dnpep, Dock2, Dock7, Dock9,
Dolk, Dolpp1, Dop1b, Dot1l, Dpagt1, Dpf1, Dph3, Dph7, Dpm1, Dpp6, Dpy19l1, Dpy30, Dpysl2, Dpysl5, Dr1, Dram1, Dram2, Drap1, Draxin, Drc3, Drg2, Drosha, Dse, Dsel, Dst,
Dstn, Dtl, Dtnb, Dtnbp1, Dtwd1, Dtx1, Dtx3, Dtx4, Dus3l, Dus4l, Dusp1, Dusp11, Dusp12, Dusp16, Dusp18, Dusp22, Dusp26, Dusp4, Dusp6, Dusp7, Dusp8, Dut, Dux, Dydc1, Dym,
Dync1h1, Dync1i2, Dync2h1, Dync2li1, Dynll1, Dynll2, Dyrk1a, Dzank1, Dzip1l, Dzip3, E130114P18Rik, E2f3, E2f5, E2f6, E2f7, E4f1, Eaf2, Ears2, Ecd, Ece2, Ech1, Echdc1, Echs1, Ect2, Eddm13,
Edem1, Edem2, Edf1, Ednrb, Edrf1, Eea1, Eed, Eef1a2, Eef1akmt2, Eef1akmt4, Eef1d, Eef1e1, Eef1g, Eefsec, Eeig2, Efcab11, Efcab6, Efemp2, Efhb, Efhd2, Efna1, Efna3, Efr3a, Eftud2, Egf,
Egr1, Egr4, Ehbp1, Ehmt1, Ehmt2, Eid1, Eif1a, Eif1ax, Eif1b, Eif2ak1, Eif2ak4, Eif2b1, Eif2b3, Eif2b5, Eif2s1, Eif2s2, Eif2s3x, Eif3b, Eif3c, Eif3d, Eif3f, Eif3h, Eif3j1, Eif3k, Eif3m,
Eif4a1, Eif4a2, Eif4a3, Eif4b, Eif4e2, Eif4ebp1, Eif4ebp2, Eif4g1, Eif4g2, Eif4g3, Eif5, Eif5a, Eif6, Elac2, Elapor1, Elapor2, Elavl1, Elavl2, Elfn1, Elfn2, Elk4, Ell, Elmo1, Elmo2, Elmod2,
Eln, Elob, Elof1, Elovl4, Elovl5, Elovl6, Elp1, Elp6, Emc1, Emc10, Emc6, Emc7, Emd, Eme2, Emg1, Emilin1, Emilin2, Eml1, Eml4, Emp1, Emsy, Emx2, Enah, Enc1, Endod1,
Enkur, Eno1, Eno2, Eno4, Enox1, Enpp5, Ensa, Enthd1, Entpd5, Entpd7, Entr1, Entrep3, Eny2, Epb41l2, Epc1, Epdr1, Epg5, Epha3, Epha5, Epha7, Epha8, Ephb1, Ephb3, Ephb6, Ephx4,
Epm2aip1, Epn1, Epo, Eprs1, Eps8, Eral1, Erbb2, Erc1, Erc2, Ercc3, Ercc5, Ercc6l2, Erg28, Ergic2, Ergic3, Erh, Eri1, Eri2, Erlin1, Ero1b, Erp29, Erp44, Errfi1, Esco1, Esco2,
Espl1, Esrra, Esyt1, Etfa, Etfdh, Etl4, Ets1, Etv3, Etv4, Etv5, Etv6, Evi5l, Ewsr1, Exd1, Exoc2, Exoc3, Exoc5, Exoc7, Exoc8, Exosc8, Exosc9, Ext1, Eya3, Ezh1, Ezh2,
Ezr, F2r, F3, Faap20, Fabp5, Fads2, Fads6, Faf1, Fam110b, Fam117a, Fam117b, Fam120a, Fam124a, Fam131a, Fam149a, Fam149b, Fam161b, Fam162a, Fam167a, Fam168a, Fam168b, Fam171a1, Fam171b, Fam174b, Fam193a,
Fam20a, Fam216a, Fam217b, Fam219b, Fam220a, Fam222a, Fam227b, Fam229b, Fam234a, Fam234b, Fam3a, Fam43a, Fam50a, Fam53a, Fam53c, Fam72a, Fam90a1b, Fam98a, Fam98c, Fancc, Fancg, Fancl, Far1, Farp1, Fars2,
Farsa, Fastkd1, Fastkd3, Fastkd5, Fat4, Fau, Fbf1, Fbl, Fbln1, Fbln7, Fbrsl1, Fbxl12, Fbxl16, Fbxl18, Fbxl20, Fbxl3, Fbxl5, Fbxl8, Fbxo16, Fbxo2, Fbxo21, Fbxo22, Fbxo3, Fbxo30, Fbxo32,
Fbxo33, Fbxo34, Fbxo36, Fbxo42, Fbxo44, Fbxo45, Fbxo46, Fbxo6, Fbxo8, Fbxo9, Fbxw11, Fbxw17, Fbxw2, Fbxw5, Fbxw7, Fbxw8, Fbxw9, Fcf1, Fcho1, Fchsd1, Fchsd2, Fdft1, Fdps, Fdx2, Fdxacb1,
Fem1a, Fem1c, Ferry3, Fez1, Fezf2, Fgd4, Fgd6, Fgf13, Fgf14, Fgf5, Fgf8, Fgf9, Fgfr1, Fgfr3, Fhip1b, Fhip2a, Fhip2b, Fhl1, Fhod1, Fibp, Ficd, Fignl1, Fip1l1, Fis1, Fiz1,
Fkbp10, Fkbp15, Fkbp1a, Fkbp1b, Fkbp2, Fkbp4, Fkbp8, Flcn, Flot1, Flrt2, Fmnl2, Fmnl3, Fn1, Fn3krp, Fnbp1, Fnbp1l, Fnbp4, Fndc1, Fndc3a, Fndc4, Fndc7, Fnip1, Fnip2, Fntb, Focad,
Fos, Fosl1, Fosl2, Foxj3, Foxk2, Foxm1, Foxn2, Foxo3, Foxo4, Foxo6, Foxp1, Foxp2, Foxp4, Foxred1, Foxred2, Fpgs, Fpgt, Fra10ac1, Frat1, Frem1, Frg2f1, Frmd3, Frmd4a, Frmd5, Frmd6,
Frs3, Fryl, Frzb, Fstl3, Fstl5, Fth1, Ftl1, Fubp1, Fundc1, Fut9, Fuz, Fxr1, Fxyd6, Fyco1, Fyn, Fyttd1, Fzd1, Fzd3, Fzr1, G2e3, G3bp1, G3bp2, G6pdx, Gaa, Gabarap,
Gabpa, Gabpb1, Gabpb2, Gabra1, Gabra2, Gabrb2, Gabrg2, Gad1, Gad2, Gadd45b, Gadd45g, Gak, Gale, Galns, Galnt1, Galnt11, Galnt2, Gamt, Ganc, Gap43, Gar1, Garin5a, Garre1, Gart, Gas2,
Gas2l3, Gas7, Gatad2a, Gatc, Gatd3a, Gbe1, Gcc1, Gclc, Gcn1, Gcnt2, Gde1, Gdf1, Gdf11, Gdi1, Gdi2, Gdpd1, Gdpd5, Gdpgp1, Gem, Get1, Get3, Gfer, Gfm1, Gfm2, Gfod1,
Gfra4, Gfus, Gga1, Gga2, Gga3, Ggnbp1, Ggnbp2, Ggps1, Ggt6, Ghitm, Ghr, Ghrh, Gid4, Gid8, Gigyf2, Gimap8, Gin1, Gins2, Gins4, Gipr, Git1, Git2, Gjd2, Gk5, Gla,
Glcci1, Glce, Gle1, Glg1, Gli1, Gli2, Glis2, Glis3, Glmn, Glod4, Glrx3, Gls, Glt28d2, Glt8d2, Glul, Glyr1, Gm10549, Gm10715, Gm10717, Gm10718, Gm10719, Gm10720, Gm10722, Gm10840, Gm10941,
Gm10961, Gm11042, Gm11168, Gm11733, Gm13539, Gm13889, Gm19426, Gm20390, Gm20422, Gm20449, Gm20458, Gm20517, Gm21738, Gm21974, Gm21981, Gm21992, Gm26920, Gm26965, Gm28047, Gm29427, Gm3625, Gm37240, Gm37988, Gm42688, Gm42878,
Gm42957, Gm43552, Gm43720, Gm43738, Gm44503, Gm49486, Gm5113, Gm5444, Gm5447, Gm5464, Gm5475, Gm5617, Gm7008, Gm9903, Gm9955, Gm9958, Gm9996, Gmeb2, Gmfb, Gmppa, Gna13, Gnai3, Gnao1, Gnat2, Gnaz,
Gnb1, Gnb1l, Gnb2, Gnb4, Gne, Gng2, Gnl2, Gnpat, Gnpnat1, Gnptg, Golga3, Golga5, Golm2, Gopc, Gorasp1, Gosr1, Gosr2, Gpaa1, Gpam, Gpatch1, Gpatch8, Gpbp1, Gpbp1l1, Gpc1, Gpc2,
Gpc3, Gpc6, Gphn, Gpi1, Gpm6a, Gpn2, Gpn3, Gpr108, Gpr137, Gpr137c, Gpr139, Gpr155, Gpr158, Gpr162, Gpr176, Gpr180, Gpr19, Gpr3, Gpr37, Gpr45, Gpr85, Gprasp3, Gprc5a, Gprc5c, Gps2,
Gpt2, Gramd1a, Gramd4, Grb10, Grb2, Grcc10, Grhl2, Gria1, Gria2, Grin1, Grin2b, Grk4, Grm1, Grm8, Grn, Grp, Grpel2, Gsk3b, Gskip, Gspt1, Gss, Gsta4, Gstm1, Gstz1, Gtf2a1,
Gtf2b, Gtf2e1, Gtf2e2, Gtf2f1, Gtf2f2, Gtf2h1, Gtf2h3, Gtf2h5, Gtf2i, Gtf3c4, Gtf3c5, Gtf3c6, Gtpbp1, Gtpbp10, Gtpbp3, Gtpbp4, Gtpbp6, Gtpbp8, Gucd1, Gucy1a2, Gucy1b2, Guf1, Gypa, Gzmk, H2ac11,
H2ac13, H2ac18, H2ac22, H2ac23, H2ac4, H2ac6, H2ac7, H2ac8, H2az1, H2bc12, H2bc4, H2bc7, H3-3a, H3c1, H3c2, H4c1, Hacl2, Hadh, Hadha, Hars1, Hars2, Haus2, Haus6, Haus8, Hax1,
Hbq1b, Hbs1l, Hccs, Hcfc1, Hcfc1r1, Hcfc2, Hcn3, Hcn4, Hdac11, Hdac4, Hdac5, Hdac6, Hdac9, Hdgfl2, Hdgfl3, Hdhd2, Hdhd5, Hdlbp, Heca, Hectd3, Hemgn, Hemk2, Heph, Herc1, Herc2,
Herc4, Hexb, Hexd, Hexim1, Hexim2, Hgh1, Hgsnat, Hic1, Hikeshi, Hilpda, Hint1, Hint2, Hip1, Hipk3, Hira, Hist1h2ap, Hivep2, Hivep3, Hjurp, Hk1, Hk2, Hlcs, Hlf, Hltf, Hmbox1,
Hmg20a, Hmgb1, Hmgcl, Hmgcs1, Hmgn1, Hmgn2, Hmgn3, Hmgn5, Hmgxb4, Hmox2, Hnrnpa1, Hnrnpa2b1, Hnrnpa3, Hnrnpd, Hnrnpf, Hnrnph1, Hnrnph2, Hnrnph3, Hnrnpk, Hnrnpl, Hnrnpr, Hnrnpu, Hnrnpul1, Homer1, Hook1,
Hp1bp3, Hpca, Hpcal4, Hpf1, Hps4, Hps5, Hps6, Hras, Hs1bp3, Hs2st1, Hs3st2, Hs6st3, Hscb, Hsd11b1, Hsd17b10, Hsd17b12, Hsdl2, Hsf1, Hsf2bp, Hsf4, Hsp90ab1, Hsp90b1, Hspa13, Hspa2, Hspa5,
Hspa8, Hspa9, Hspb3, Hspbap1, Hsph1, Htr2b, Htra2, Hunk, Hus1, Hyi, Hyls1, Hyou1, Iah1, Iba57, Icam5, Ice2, Icmt, Id2, Ide, Idh1, Idh2, Idi1, Ido1, Ids, Ier3ip1,
Ier5, Ifih1, Ifrd1, Ifrd2, Ift122, Ift172, Ift22, Ift25, Ift38, Ift46, Ift70b, Ift81, Ift88, Igf2bp1, Igf2r, Igfbp2, Ighmbp2, Igsf9b, Ik, Ikbip, Ikbkg, Ikzf4, Ikzf5, Il10ra, Il17d,
Il3ra, Il6ra, Il7, Ilf3, Ilrun, Immp2l, Immt, Imp4, Impa1, Impdh1, Inafm2, Inca1, Ing1, Ing2, Ing3, Ing4, Ing5, Inhba, Inhca, Ino80, Ino80b, Ino80c, Ino80d, Inpp4b, Inpp5d,
Inpp5e, Inpp5f, Inpp5k, Insig1, Insig2, Insm1, Ints1, Ints11, Ints12, Ints6, Ints9, Invs, Ip6k1, Ip6k2, Ipo13, Ipo5, Ipo8, Ipo9, Iqcb1, Iqcc, Iqce, Iqcg, Iqck, Iqgap3, Iqsec1,
Iqsec3, Ireb2, Irf2bp1, Irf2bp2, Irgq, Isca1, Iscu, Isg20l2, Isl2, Ism1, Ism2, Ist1, Isy1, Itch, Itfg1, Itfg2, Itgb3bp, Itgb6, Itgb8, Itm2b, Itm2c, Itpa, Itpk1, Itpkc, Itpr1,
Itprid2, Itpripl1, Itsn1, Itsn2, Izumo4, Jade1, Jade2, Jade3, Jak2, Jak3, Jarid2, Jkamp, Jmjd1c, Jmjd4, Jmjd8, Jmy, Josd1, Jph1, Jtb, Jun, Junb, Kansl1, Kansl2, Kash5, Kat14,
Kat5, Kat6a, Kat7, Kat8, Katnal1, Katnal2, Katnb1, Kazald1, Kbtbd2, Kbtbd3, Kbtbd7, Kbtbd8, Kcna2, Kcna4, Kcnab2, Kcnb1, Kcnb2, Kcnc1, Kcnc3, Kcnd3, Kcng3, Kcnh2, Kcnip2, Kcnj3, Kcnj4,
Kcnj6, Kcnk2, Kcnmb4, Kcnq3, Kctd10, Kctd15, Kctd17, Kctd18, Kctd5, Kdg4, Kdm1a, Kdm2b, Kdm3a, Kdm4a, Kdm4c, Kdm5a, Kdm5b, Kdm5c, Kdm6a, Kdm7a, Kdm8, Kdsr, Khdrbs1, Kiaa0100, Kif11,
Kif13a, Kif14, Kif17, Kif18a, Kif1a, Kif1b, Kif1c, Kif20a, Kif21b, Kif24, Kif2a, Kif3c, Kif5a, Kif5b, Kif6, Kif9, Kifbp, Kirrel2, Kirrel3, Kiz, Klf10, Klf11, Klf13, Klf16, Klf4,
Klf7, Klhdc10, Klhdc4, Klhdc8a, Klhl10, Klhl11, Klhl12, Klhl15, Klhl18, Klhl2, Klhl20, Klhl22, Klhl25, Klhl32, Klhl4, Klhl42, Klhl7, Klhl8, Kmt2a, Kmt2b, Kmt2e, Kmt5b, Kmt5c, Knop1, Kntc1,
Kpna3, Kpna4, Kpna6, Kpna7, Kpnb1, Krabd3, Kras, Kremen1, Krr1, Ksr1, Kti12, Kxd1, L3hypdh, L3mbtl3, Lactb2, Lamp1, Lamtor3, Lap3, Laptm4a, Large1, Larp1b, Larp4, Larp4b, Lats1, Lats2,
Lbh, Lbr, Lca5, Lck, Lclat1, Lcmt1, Lcmt2, Lcor, Lcorl, Ldah, Ldb1, Ldha, Lemd2, Leng8, Leo1, Leprotl1, Letm2, Letmd1, Lgals3, Lgals8, Lgr5, Lhfpl3, Lhpp, Lias, Lifr,
Lig1, Lima1, Limch1, Limd2, Limk1, Lims1, Lin37, Lin54, Lingo2, Lins1, Litaf, Lix1, Llgl2, Lmbr1, Lmbr1l, Lmbrd2, Lmf1, Lmna, Lmnb1, Lmnb2, Lmo2, Lmo3, Lmo4, Lmo7, Lmtk3,
Lnx1, Lnx2, Lonp1, Lonrf1, Lonrf2, Lpcat1, Lpcat3, Lpgat1, Lpin1, Lpin2, Lrfn2, Lrig2, Lrig3, Lrp10, Lrp11, Lrp2, Lrp6, Lrp8, Lrrc14, Lrrc20, Lrrc24, Lrrc28, Lrrc3b, Lrrc40, Lrrc42,
Lrrc46, Lrrc51, Lrrc56, Lrrc57, Lrrc58, Lrrc7, Lrrc71, Lrrc73, Lrrc8c, Lrrc8d, Lrrcc1, Lrriq3, Lrrn2, Lrsam1, Lsg1, Lsm1, Lsm10, Lsm12, Lsm14b, Lsm2, Lsm3, Lsm4, Lsm7, Lsm8, Ltf,
LTO1, Luc7l, Luc7l3, Ly6e, Ly96, Lypla1, Lyrm2, Lyrm4, Lyrm7, Lysmd1, Lysmd3, Lztr1, Lzts2, M6pr, Macf1, Macir, Maco1, Macrod1, Macrod2, Mad1l1, Mad2l1, Mad2l2, Maff, Mafk, Magi1,
Magohb, Magt1, Mak16, Malt1, Mamdc4, Maml1, Mamld1, Man1a2, Man1b1, Man1c1, Man2a2, Map1b, Map2, Map2k2, Map2k4, Map2k6, Map2k7, Map3k2, Map3k3, Map3k4, Map3k7, Map4, Map4k1, Map4k4, Map6,
Map7, Map7d1, Map9, Mapda, Mapk11, Mapk14, Mapk3, Mapk6, Mapk7, Mapk8ip2, Mapk8ip3, Mapk9, Mapkapk3, Mapkapk5, Mapre1, Mapre2, Marchf1, Marchf11, Marchf5, Marf1, Mark1, Mark2, Mars1, Maskbp3, Mast1,
Mast3, Mast4, Mat2b, Matcap1, Matk, Matr3, Max, Mbd4, Mbd5, Mbd6, Mbnl2, Mboat2, Mboat7, Mbp, Mbtd1, Mbtps1, Mcc, Mccc1, Mcf2l, Mcl1, Mcm4, Mcm7, Mcm8, Mcmbp, Mcoln1,
Mcph1, Mcrs1, Mctp1, Mctp2, Mcur1, Mdc1, Mdga2, Mdh2, Mdm4, Mdp1, Me2, Mea1, Meaf6, Meak7, Mecr, Med1, Med14, Med16, Med17, Med20, Med21, Med22, Med24, Med25, Med31,
Med4, Med8, Med9, Mef2a, Mef2c, Mef2d, Megf11, Megf8, Megf9, Meig1, Meiosin, Meis2, Memo1, Mepce, Mest, Metap1d, Metap2, Metrnl, Mettl1, Mettl14, Mettl15, Mettl16, Mettl18, Mettl2, Mettl21a,
Mettl24, Mettl25, Mettl25b, Mettl5, Mettl8, Mex3b, Mex3c, Mfap2, Mfap3, Mfap3l, Mfn1, Mfn2, Mfsd11, Mfsd12, Mga, Mgat1, Mgat2, Mgat3, Mgat4b, Mgll, Mgrn1, Mgst3, Mia2, Mia3, Mib2,
Micos13, Micu1, Micu3, Mid1, Midn, Mier2, Mif, Mif4gd, Miga1, Miga2, Mims1, Mindy2, Mink1, Minpp1, Mipol1, Mis12, Mis18bp1, Mitd1, Mitf, Mix23, Mkks, Mknk1, Mkrn1, Mkrn2, Mlec,
Mlf1, Mlh3, Mlip, Mllt1, Mllt10, Mllt11, Mllt3, Mlx, Mmachc, Mme, Mmp16, Mmp17, Mnt, Moap1, Mob3a, Mocs3, Mogs, Mon1a, Mon1b, Mon2, Morc2a, Morc3, Morc4, Morf4l2, Morn4,
Mpc1, Mpc2, Mpdu1, Mphosph6, Mphosph8, Mphosph9, Mpped2, Mpst, Mpzl1, Mpzl3, Mre11a, Mrm3, Mrnip, Mroh1, Mroh5, Mroh8, Mrpl10, Mrpl11, Mrpl12, Mrpl17, Mrpl18, Mrpl2, Mrpl20, Mrpl21, Mrpl3

Transcription factor: Npas4 (neuronal PAS domain protein 4)
